Disease: primary ciliary dyskinesia 11
Species: Rattus norvegicus
Database: Rat Genome Database disease ontology annotations
Description: A primary ciliary dyskinesia that is characterized by reduced exercise tolerance, chronic wet cough, recurrent respiratory infections, bronchiectasis, nasal symptoms, ear obstruction with consequent hearing problems, low weight, and short stature, and has material basis in homozygous or compound heterozygous mutation in the RSPH4A gene on chromosome 6q22.
Identifier: DOID:0110602
Synonyms: CILD11; primary ciliary dyskinesia 11, without situs inversus
Parent terms: is a primary ciliary dyskinesia
Evidence codes: ISO sequence orthology

Genes annotated directly (1):
- Rsph4a (radial spoke head component 4A): ISO from CTD; ISO from OMIM; ISO from ClinVar PMID:16199547
